Organism: Homo sapiens
Source: Harmonizome dataset COSMIC Cell Line Gene CNV Profiles
Set type: cell line
Association: gene-cell line associations by copy number variation of gene across cell lines
Measurement: copy number variation by microarray

High copy number (9):
NBAS DDX1 MYCN MYCNOS CYRIA HLA-DRB1 HLA-DRB6 HLA-DRB5 SNORA40

Low copy number (4):
KRTAP2-2, RHD, PSG4, LOC284344

Gene list: NB14
Human neuroblastoma tumor cell line. (BRENDA Tissue and Enzyme Source Ontology, BTO_0005073)
